muscle cell development
Danio rerio, Gene Ontology annotations

The process whose specific outcome is the progression of a muscle cell over time, from its formation to the mature structure. Muscle cell development does not include the steps involved in committing an unspecified cell to the muscle cell fate.

Identifier: GO:0055001
Synonyms: muscle fiber development; muscle fibre development; myofiber development; myofibre development
Parent terms: is a cell development; part of muscle cell differentiation
Child terms with annotated genes: T-tubule organization (5); striated muscle cell development (127); vascular associated smooth muscle cell development (3)
Aspect: biological process
Evidence codes: IBA biological aspect of ancestor; IGI genetic interaction; IMP mutant phenotype

Genes annotated directly (29):
- b4gat1 (beta-1,4-glucuronyltransferase 1): acts upstream of or within, IMP PMID:23359570
- emilin3b (elastin microfibril interfacer 3b): acts upstream of or within, IGI with ZFIN:ZDB-MRPHLNO-050510-1, ZFIN:ZDB-MRPHLNO-140114-6, ZFIN:ZDB-MRPHLNO-140114-7 PMID:24131633; IGI with ZFIN:ZDB-MRPHLNO-140114-6, ZFIN:ZDB-MRPHLNO-140114-7 PMID:24131633
- apc (APC regulator of WNT signaling pathway): acts upstream of or within, IGI with ZFIN:ZDB-GENO-100719-1 PMID:19517013
- lbx2 (ladybird homeobox 2): acts upstream of or within, IMP PMID:19216761
- tcap (titin-cap (telethonin)): acts upstream of or within, IMP PMID:19679566
- neb (nebulin): acts upstream of or within, IMP PMID:22159874
- scube1 (signal peptide, CUB domain, EGF-like 1): acts upstream of or within, IGI with ZFIN:ZDB-GENO-070808-35, ZFIN:ZDB-MRPHLNO-120813-6 PMID:22609552; IGI with ZFIN:ZDB-MRPHLNO-050510-1, ZFIN:ZDB-MRPHLNO-120813-6, ZFIN:ZDB-MRPHLNO-120813-7 PMID:22609552 | involved in, IBA
- akap12b (A-kinase anchoring protein 12b): acts upstream of or within, IMP PMID:25534553
- unc45b (unc-45 myosin chaperone B): acts upstream of or within, IMP PMID:24613615
- crppa (CDP-L-ribitol pyrophosphorylase A): acts upstream of or within, IMP PMID:22522421
- fxr1 (FMR1 autosomal homolog 1): acts upstream of or within, IMP PMID:20417602
- emilin3a (elastin microfibril interfacer 3a): acts upstream of or within, IGI with ZFIN:ZDB-MRPHLNO-050510-1, ZFIN:ZDB-MRPHLNO-140114-6, ZFIN:ZDB-MRPHLNO-140114-7 PMID:24131633; IGI with ZFIN:ZDB-MRPHLNO-140114-6, ZFIN:ZDB-MRPHLNO-140114-7 PMID:24131633
- gmppb (GDP-mannose pyrophosphorylase B): acts upstream of or within, IMP PMID:23768512
- scube2 (signal peptide, CUB domain, EGF-like 2): acts upstream of or within, IGI with ZFIN:ZDB-MRPHLNO-050510-1, ZFIN:ZDB-MRPHLNO-120813-6, ZFIN:ZDB-MRPHLNO-120813-7 PMID:22609552; IGI with ZFIN:ZDB-MRPHLNO-050510-1, ZFIN:ZDB-MRPHLNO-140114-6, ZFIN:ZDB-MRPHLNO-140114-7 PMID:24131633 | involved in, IBA
- meox1 (mesenchyme homeobox 1): acts upstream of or within, IMP PMID:25119043
- dyrk3 (dual specificity tyrosine phosphorylation regulated kinase 3): acts upstream of or within, IMP PMID:28695966
- scube3 (signal peptide, CUB domain, EGF-like 3): acts upstream of or within, IGI with ZFIN:ZDB-GENO-070808-35, ZFIN:ZDB-MRPHLNO-120813-7 PMID:22609552; IGI with ZFIN:ZDB-MRPHLNO-050510-1, ZFIN:ZDB-MRPHLNO-120813-6, ZFIN:ZDB-MRPHLNO-120813-7 PMID:22609552 | involved in, IBA
- grk3 (G protein-coupled receptor kinase 3): acts upstream of or within, IGI with ZFIN:ZDB-MRPHLNO-090505-3, ZFIN:ZDB-MRPHLNO-090730-1 PMID:21659505; IMP PMID:21659505
- pomgnt2 (protein O-linked mannose N-acetylglucosaminyltransferase 2 (beta 1,4-)): acts upstream of or within, IMP PMID:22958903
- col6a2 (collagen, type VI, alpha 2): acts upstream of or within, IMP PMID:26362255
- capzb (capping actin protein of muscle Z-line subunit beta): acts upstream of or within, IMP PMID:26758871
- b3galnt2 (beta-1,3-N-acetylgalactosaminyltransferase 2): acts upstream of or within, IMP PMID:23453667
- dmd (dystrophin): involved in, IBA
- axin1 (axin 1): acts upstream of or within, IGI with ZFIN:ZDB-GENO-100719-1 PMID:19517013
- selenon (selenoprotein N): involved in, IMP PMID:18713863
- gne (glucosamine (UDP-N-acetyl)-2-epimerase/N-acetylmannosamine kinase): acts upstream of or within, IMP PMID:24488768
- myh7ba (myosin, heavy chain 7B, cardiac muscle, beta a): acts upstream of or within, IMP PMID:21880783
- lef1 (lymphoid enhancer binding factor 1): acts upstream of or within, IMP PMID:19517013
- drc4 (dynein regulatory complex subunit 4): acts upstream of or within, IGI with ZFIN:ZDB-MRPHLNO-090505-3, ZFIN:ZDB-MRPHLNO-090730-1 PMID:21659505; IMP PMID:21659505

Further genes annotated to more specific terms (128):
- ache (acetylcholinesterase (Yt blood group))
- actn2b (actinin, alpha 2b)
- adprhl1 (ADP-ribosylhydrolase like 1)
- adss1 (adenylosuccinate synthase 1)
- alpk2 (alpha kinase 2)
- alpk3b (alpha kinase 3b)
- ambra1a (autophagy and beclin 1 regulator 1a)
- ambra1b (autophagy and beclin 1 regulator 1b)
- b4galt7 (beta-1,4-galactosyltransferase 7)
- cavin4a (caveolae associated protein 4a)
- cbfb (core-binding factor subunit beta)
- ccdc78 (coiled-coil domain containing 78)
- chrna1 (cholinergic receptor nicotinic alpha 1 subunit)
- cmlc1 (cardiac myosin light chain-1)
- col6a1 (collagen, type VI, alpha 1)
- cryabb (crystallin, alpha B, b)
- csrp3 (cysteine and glycine rich protein 3)
- cyp26a1 (cytochrome P450 family 26 subfamily A member 1)
- desma (desmin a)
- dnajb6b (DnaJ heat shock protein family (Hsp40) member B6b)
- dok7b (docking protein 7b)
- dysf (dysferlin, limb girdle muscular dystrophy 2B (autosomal recessive))
- fhod3a (formin homology 2 domain containing 3a)
- fhod3b (formin homology 2 domain containing 3b)
- flii (FLII actin remodeling protein)
- foxf2b (forkhead box F2b)
- fut8a (fucosyltransferase 8a (alpha (1,6) fucosyltransferase))
- gdf6a (growth differentiation factor 6a)
- gjd6 (gap junction protein delta 6)
- hmcn1 (hemicentin 1)
- hs3st1l1 (heparan sulfate (glucosamine) 3-O-sulfotransferase 1-like1)
- icam3 (intercellular adhesion molecule 3)
- ihhb (Indian hedgehog signaling molecule b)
- inpp5ka (inositol polyphosphate-5-phosphatase Ka)
- inpp5kb (inositol polyphosphate-5-phosphatase Kb)
- isl1a (ISL LIM homeobox 1a)
- klf1 (KLF transcription factor 1)
- klhl40a (kelch like family member 40a)
- klhl40b (kelch like family member 40b)
- klhl41a (kelch like family member 41a)
- klhl41b (kelch like family member 41b)
- lmod1a (leiomodin 1a (smooth muscle))
- lmod2a (leiomodin 2 (cardiac) a)
- lmod2b (leiomodin 2 (cardiac) b)
- lmod3 (leiomodin 3 (fetal))
- lrrc39 (leucine rich repeat containing 39)
- mef2aa (myocyte enhancer factor 2aa)
- mef2ca (myocyte enhancer factor 2ca)
- mef2cb (myocyte enhancer factor 2cb)
- megf10 (multiple EGF-like-domains 10)
- mtm1 (myotubularin 1)
- mtmr12 (myotubularin related protein 12)
- mybpc1 (myosin binding protein C1)
- mybpc2a (myosin binding protein Ca)
- mybpc2b (myosin binding protein Cb)
- mybpha (myosin binding protein Ha)
- myh7 (myosin heavy chain 7)
- mylk3 (myosin light chain kinase 3)
- mylk5 (myosin, light chain kinase 5)
- mylka (myosin, light chain kinase a)
- myo18aa (myosin XVIIIAa)
- myo18b (myosin XVIIIB)
- myo9ab (myosin IXAb)
- myod1 (myogenic differentiation 1)
- myofl (myoferlin like)
- myom1a (myomesin 1a (skelemin))
- myom1b (myomesin 1b)
- myom2a (myomesin 2a)
- myom3 (myomesin 3)
- myorg (myogenesis regulating glycosidase)
- myot (myotilin)
- myoz1b (myozenin 1b)
- naca (nascent polypeptide associated complex subunit alpha)
- nexn (nexilin (F actin binding protein))
- nfixa (nuclear factor I/Xa)
- nphs1 (NPHS1 adhesion molecule, nephrin)
- nr2f2 (nuclear receptor subfamily 2, group F, member 2)
- nrap (nebulin-related anchoring protein)
- obscna (obscurin, cytoskeletal calmodulin and titin-interacting RhoGEF a)
- ogg1 (8-oxoguanine DNA glycosylase)
- opa1 (OPA1 mitochondrial dynamin like GTPase)
- orai1b (ORAI calcium release-activated calcium modulator 1b)
- pbx2 (pre-B-cell leukemia homeobox 2)
- pdgfba (platelet derived growth factor subunit Ba)
- pdgfrb (platelet-derived growth factor receptor, beta polypeptide)
- pgm5 (phosphoglucomutase 5)
- plecb (plectin b)
- popdc1 (popeye domain cAMP effector 1)
- ppp2r3a (protein phosphatase 2, regulatory subunit B'', alpha)
- prox1a (prospero homeobox 1a)
- pygmb (phosphorylase, glycogen, muscle b)
- qki2 (QKI, KH domain containing, RNA binding 2)
- qkia (QKI, KH domain containing, RNA binding a)
- qkib (QKI, KH domain containing, RNA binding b)
- rbfox1l (RNA binding fox-1 homolog 1, like)
- rbfox2 (RNA binding fox-1 homolog 2)
- ripor2 (RHO family interacting cell polarization regulator 2)
- ryr1a (ryanodine receptor 1a (skeletal))
- ryr3 (ryanodine receptor 3)
- septin15 (septin 15)
- shha (sonic hedgehog signaling molecule a)
- shhb (sonic hedgehog signaling molecule b)
- si:ch211-117c19.1 (si:ch211-117c19.1)
- sil1 (SIL1 nucleotide exchange factor)
- six1a (SIX homeobox 1a)
- six1b (SIX homeobox 1b)
- six9 (SIX homeobox 9)
- smo (smoothened, frizzled class receptor)
- smpx (small muscle protein X-linked)
- smyd1a (SET and MYND domain containing 1a)
- spast (spastin)
- spry4 (sprouty homolog 4 (Drosophila))
- srpk3 (SRSF protein kinase 3)
- stac3 (SH3 and cysteine rich domain 3)
- styxl2 (serine/threonine/tyrosine interacting like 2)
- tango2 (transport and golgi organization 2 homolog (Drosophila))
- tars2 (threonyl-tRNA synthetase 2, mitochondrial)
- tcf3a (transcription factor 3a)
- tln1 (talin 1)
- tmem182a (transmembrane protein 182a)
- tnni2a.4 (troponin I type 2a (skeletal, fast), tandem duplicate 4)
- tnnt3a (troponin T type 3a (skeletal, fast))
- tnnt3b (troponin T type 3b (skeletal, fast))
- tpm3 (tropomyosin 3)
- ttn.1 (titin, tandem duplicate 1)
- vangl2 (VANGL planar cell polarity protein 2)
- vcp (valosin containing protein)
- zgc:112052 (zgc:112052)
